SH2 domain binding
Gallus gallus, Gene Ontology annotations

Binding to a SH2 domain (Src homology 2) of a protein, a protein domain of about 100 amino-acid residues and belonging to the alpha + beta domain class.

Identifier: GO:0042169
Parent terms: is a protein domain specific binding
Aspect: molecular function
Evidence codes: IDA direct assay; IEA electronic annotation; ISS sequence or structural similarity

Genes annotated directly (2):
- AFAP1 (actin filament associated protein 1): enables, IDA PMID:15485829
- LCK (LCK proto-oncogene, Src family tyrosine kinase): enables, IEA; ISS

Genes annotated directly: enables, IEA (24):
CCDC88A, CRK, SH3PXD2B, DLC1, PTPN6, INPPL1A, ABL1, RACK1, NLK, RUFY1, AFAP1L2, SQSTM1, PAG1, KHDRBS1, CTR9, DAG1, JAK2, NUP62CL, ARHGAP5, SH2B1, SKAP1, KIT, SRC, TRPV4
